# estradiol 17-beta-dehydrogenase [NAD(P)+] activity

Organism: Arabidopsis thaliana
Source: Gene Ontology annotations
Aspect: molecular function
Evidence codes: IEA electronic annotation

Catalysis of the reaction: estradiol-17-beta + NAD(P)+ = estrone + NAD(P)H + H+. The activity can use NAD+ or NADP+ as the acceptor.

Genes annotated directly (1):
- HSD1 (hydroxysteroid dehydrogenase 1): enables, IEA

Identifier: GO:0004303
Parent terms: is a steroid dehydrogenase activity, acting on the CH-OH group of donors, NAD or NADP as acceptor
